# spermathecal-uterine valve cell(WBbt:0008217)

Organism: Caenorhabditis elegans
Source: WormEnrichr library Anatomic Associations WormBase 2018
Set type: genes associated with an anatomical structure

Genes (9):
- aldo-1 (Fructose-bisphosphate aldolase 1)
- dhs-21 (L-xylulose reductase)
- ins-15 (INSulin related)
- ins-3 (putative insulin-like peptide beta-type 3)
- lin-3 (EGF-like domain-containing protein;Protein lin-3)
- oaz-1 (Ornithine decarboxylase antizyme)
- pxn-1 (Peroxidasin homolog pxn-1)
- sir-2.4 (NAD-dependent protein deacetylase sir-2.4)
- zmp-2 (Matrix metalloproteinase-B)
